Organism: Homo sapiens
Source: Enrichr library GeDiPNet 2023
Set type: genes associated with a disease
Resource: http://gedipnet.bicnirrh.res.in/

Genes (85):
NOS2, ALMS1, AHR, ALOX5AP, VCAM1, TLR4, MMP1, ENG, ESR1, CCL4, ANGPTL6, TRIM28, PARP1, ICAM1, CCL2, HSPA1B, CRP, CYBA, GGCX, PINX1, ABCC6, PTGS2, AGXT, CFDP1, PLAT,
IL6, TGFBR3, LDLRAP1, CELA2A, IFNG, ALOX5, SOD2, ADIPOQ, CCL3, BANF1, ENPP1, ALOX15, NOTCH3, NOS3, NECTIN2, GSTM1, SAMD4A, CNR2, IGF2, TRPV1, SOCS3, NR1H4, STAT3, FOS, BCL3,
WRN, PON1, CAVIN1, AGER, SOD1, ABCA1, TTPA, PPARG, BSCL2, AGT, COL3A1, ANTXR1, NPC1, APOE, CAV1, CETP, FASLG, SERPINE1, SIRT1, SLC17A4, CYP27A1, HRH1, TNF, LTA4H, APOA4,
HGD, LDLR, PLA2G2A, VEGFA, LCAT, ABCG5, HP, LMNA, LPA, AGPAT2

Gene set: Atherosclerosis
